Gene list: per1
Organism: Homo sapiens
Source: Harmonizome dataset GeneRIF Biological Term Annotations
Set type: biological term
Association: gene-biological term associations from literature-supported statements describing functions of genes
Measurement: association by literature curation
period circadian clock 1. This gene is a member of the Period family of genes and is expressed in a circadian pattern in the suprachiasmatic nucleus, the primary circadian pacemaker in the mammalian brain. Genes in this family encode components of the circadian rhythms of locomotor activity, metabolism, and behavior. This gene is upregulated by CLOCK/ARNTL heterodimers but then represses this upregulation in a feedback loop using PER/CRY heterodimers to interact with CLOCK/ARNTL. Polymorphisms in this gene may increase the risk of getting certain cancers. Alternative splicing has been observed in this gene; however, these variants have not been fully described. [provided by RefSeq, Jan 2014] (NCBI Entrez Gene Database, 5187)

Genes (19):
BMAL1, BTRC, CLOCK, CRY1, CRY2, CSNK1A1, CSNK1E, CSNK1G2, DBP, DPYD, ERN1, ESR2, PER1, PER2, PER3, POMC, PRMT5, RACK1, TGFB2
